G protein-coupled neurotransmitter receptor activity involved in regulation of presynaptic membrane potential
Homo sapiens, SynGO expert annotations, shown on human orthologs

Identifier: GO:0150047
Parent terms: under regulation of presynaptic membrane potential

Genes annotated directly (5):
- GABBR1 (gamma-aminobutyric acid type B receptor subunit 1): (Non-neuronal tissue, Over-expression, Whole-cell patch clamp) PMID 10075644
- GABRB1 (gamma-aminobutyric acid type A receptor subunit beta1): (Intact tissue, Genetic transformation, Antagonist / agonist, Electrophysiology) PMID 11498050
- KCTD12 (potassium channel tetramerization domain containing 12): (Cultured neurons, Non-neuronal tissue, Intact tissue, Over-expression, Electrophysiology, IP + WB/MSMS) PMID 20400944; (Cultured neurons, Non-neuronal tissue, Intact tissue, RNAi / shRNA, Over-expression, Electrophysiology, IP + WB/MSMS) PMID 20400944
- KCTD16 (potassium channel tetramerization domain containing 16): (Cultured neurons, Non-neuronal tissue, Intact tissue, Over-expression, Electrophysiology, IP + WB/MSMS) PMID 20400944
- KCTD8 (potassium channel tetramerization domain containing 8): (Cultured neurons, Non-neuronal tissue, Intact tissue, Over-expression, Electrophysiology, IP + WB/MSMS) PMID 20400944
